Gene list: TG(20:3(5Z,8Z,11Z)/18:3(6Z,9Z,12Z)/22:6(4Z,7Z,10Z,13Z,16Z,19Z))
Species: Homo sapiens
Database: Harmonizome dataset HMDB Metabolites of Enzymes
Link: http://www.hmdb.ca/metabolites/HMDB51173
Set type: metabolite
Association: protein-metabolite associations by manual literature curation
Measurement: association by literature curation

Genes (34):
- APOA1 (apolipoprotein A1)
- APOA4 (apolipoprotein A4)
- APOA5 (apolipoprotein A5)
- APOB (apolipoprotein B)
- APOC3 (apolipoprotein C3)
- APOE (apolipoprotein E)
- CD36 (CD36 molecule (CD36 blood group))
- CEL (carboxyl ester lipase)
- CES1 (carboxylesterase 1)
- CETP (cholesteryl ester transfer protein)
- CPT1A (carnitine palmitoyltransferase 1A)
- CPT1B (carnitine palmitoyltransferase 1B)
- CPT2 (carnitine palmitoyltransferase 2)
- DGAT1 (diacylglycerol O-acyltransferase 1)
- DGAT2 (diacylglycerol O-acyltransferase 2)
- LIPA (lipase A, lysosomal acid type)
- LIPC (lipase C, hepatic type)
- LIPE (lipase E, hormone sensitive type)
- LIPF (lipase F, gastric type)
- LIPG (lipase G, endothelial type)
- LPL (lipoprotein lipase)
- MGLL (monoglyceride lipase)
- MOGAT1 (monoacylglycerol O-acyltransferase 1)
- MOGAT2 (monoacylglycerol O-acyltransferase 2)
- MOGAT3 (monoacylglycerol O-acyltransferase 3)
- MTTP (microsomal triglyceride transfer protein)
- P4HB (prolyl 4-hydroxylase subunit beta)
- PLB1 (phospholipase B1)
- PNLIP (pancreatic lipase)
- PNLIPRP1 (pancreatic lipase related protein 1)
- PNLIPRP2 (pancreatic lipase related protein 2 (gene/pseudogene))
- PNPLA3 (patatin like domain 3, 1-acylglycerol-3-phosphate O-acyltransferase)
- PNPLA4 (patatin like domain 4, phospholipase and triacylglycerol lipase)
- SLC27A1 (solute carrier family 27 member 1)
